# base-excision repair, gap-filling

Organism: Schizosaccharomyces pombe
Source: Gene Ontology annotations
Aspect: biological process
Evidence codes: IBA biological aspect of ancestor

Repair of the damaged strand by the combined action of an apurinic endouclease that degrades a few bases on the damaged strand and a polymerase that synthesizes a 'patch' in the 5' to 3' direction, using the undamaged strand as a template.

Genes annotated directly (2):
- cdc20 (DNA polymerase epsilon catalytic subunit Cdc20): involved in, IBA
- cdc6 (DNA-directed DNA polymerase delta Cdc6): involved in, IBA

Identifier: GO:0006287
Parent terms: is a DNA metabolic process; part of base-excision repair
